# CBX3 (chromobox 3) (part 1 of 4)

Organism: Homo sapiens
Source: TFLink, small- and large-scale evidence

Targets (12078):
SEPTIN11, HEMGN, LSM2, CAMKV, SUPT7L, KRT10, GMPS, ATP5MC1, NDUFB9, TFEC, HACD3, H6PD, AURKB, FUNDC1, BUB3, GTF2A1, RIN1, TMEM126B, ZNF638, LRIG1, LRRC2, SLC12A1, LRRC20, ZNF585B, SLC25A21,
TDRD5, PGAM5, RNASEK-C17orf49, APEX1, C7, UBTD1, RASGRF1, CTSS, PHYHIP, FOXK1, DDX19A, ARHGAP8, TNFRSF10C, CLSTN1, ZBTB6, LPCAT1, EXOSC3, ACSF3, SEL1L3, PLCE1, BRD4, COQ4, TMEM9B, KCNG2, C14orf132,
CACNA1G, EIF4E, ZBTB45, PPP1R2C, TCEANC2, ZNF256, LOC101059915, STYXL1, TSHZ1, TULP2, FRMD8, SPATA20, SYS1, PTS, RNASEH2A, MRPL48, DCTN3, RBBP6, EZR, ERMAP, CCSER2, CDKL4, NT5DC1, ASTN2, GGCT,
FANCI, LEPROTL1, SUSD3, TCERG1, IPO11, CACNB3, DCUN1D5, HOXA1, ARFGAP3, TRMT10B, TRIM69, SLC38A5, SPG11, PI4K2A, ABCB11, RNASEK, CPSF7, SDK2, TIGD2, MTR, FIG4, TMEM45B, ELFN2, ZBTB26, OPA1,
IL17RC, C2, UBE2H, PRUNE1, TPH2, WIPF2, KRTCAP3, PAXBP1, SELENOF, DLGAP5, HNRNPH1, CIAO2A, APC2, TMEM53, SPEF2, AQP11, ADGRG3, MRPL15, USP43, MPZ, ICAM5, NEDD1, PRPH, POM121, PHF11,
CMPK1, THSD8, TP53BP1, DSN1, CCNJL, RRAGB, HROB, ZNF783, EPS8L1, FOXL2NB, RASAL2, C2CD4D, MMP3, CES2, FABP3, PANK2, ADARB1, RFESD, ZNF670, SP6, RPL6, CD320, NEMF, ZNF627, FPGT,
TMEM50B, EFNB3, RASSF1, INPP5F, PXT1, HARBI1, EIF5A2, GPCPD1, DCUN1D1, LOC102723971, SEMA3D, PLEKHG2, THADA, RGS4, SLC25A25, TRIM16, TCOF1, AFAP1L2, TDRD15, PPP1R17, PGGT1B, TPD52, PDE6A, RRAD, ZNF511,
TOP6BL, DGKG, AREG, DZIP3, PPM1L, PITPNM3, CNOT9, ADCY4, OR2AT4, MFSD6, IKBKB, MUSK, ZIC4, CYB5A, STK4, ZZEF1, SH3YL1, PDAP1, RADIL, TAS1R1, VPS54, INCENP, SPRING, ZMAT3, SGO1,
C1GALT1C1L, UBE2I, MADD, CERS2, PFKP, DDX19B, TGFBI, TBC1D16, RSL1D1, TMOD2, ZRANB2, TBC1D8B, DLD, GNAZ, FGF9, WDTC1, MTMR11, CKAP2, FZR1, FHDC1, CHCHD1, BCL2L15, RPS16, BTK, ZNF860,
GPR155, CDIN1, FER, ZNF551, IKZF4, SPATA32, PXMP4, KLRC4-KLRK1, AMBP, MAGEA1, FANK1, TMEM9, ELAPOR1, SRPK3, OLFM3, TKFC, PRPF19, AMIGO1, CEP97, ECSIT, ING2, DEPP1, SETDB1, KNDC1, SART1,
KATNAL1, STX18, QNG1, CEP162, MBD2, DDX47, SRP19, GSDMD, MCIDAS, SLTM, RAMAC, IDH3A, TCF7L1, IL20RB, OLFM2, SNTG1, RPUSD4, SMIM30, MYO18A, OGDHL, PCDHGB1, MPDZ, H2AC25, ELP2, ZFTA,
LGR6, NIBAN1, RPS6KA2, TXNDC5, RNF103, RAB30, GLO1, ATXN7L3B, RBBP9, SPAG17, CYTH1, ZNF451, TAX1BP1, TMEM256-PLSCR3, MRPL18, OLFML2B, MEIOB, CAPZB, IFT56, FAM24B, POMP, GAREM1, HKDC1, FGFRL1, SRSF1,
CNTNAP5, WAS, DIP2C-AS1, GJA5, NGLY1, HOXB9, TP53, MUC19, OST4, PROCA1, KPNA6, SYT10, NXT1, SEMA6D, PNPT1, SHROOM1, GAB2, UTP4, ZWILCH, TEX48, TDRKH, PKP3, SENP3, TEX9, C3AR1,
DHODH, FBXO34, ODAD4, ZNF384, FBXO15, ZSCAN5A, TFPI2, USP27X, SLC41A2, EIF4ENIF1, CCNT2, IRAK4, BYSL, NSUN6, TSPAN17, VAMP4, SYK, SND1, ZBTB47, SPAG7, SORBS1, NPHP1, PDXK, SRSF11, SLC25A35,
PPEF1, SLFN11, ANXA1, H2AC11, SETX, METTL15, SPACA9, OR1L4, HSPA2, DDX31, IAPP, TBC1D19, TAF3, TMEM247, INTS3, PSIP1, AVPR1A, PRDM11, P3H4, GH1, ADAM32, KRIT1, KCNT1, CYREN, PSMB8,
PPP4R1, ARIH1, P4HTM, C19orf67, GRIPAP1, NDUFAF4, FAF1, DQX1, CATSPERD, ZNF414, SELENOW, JOSD2, WWP1, LYSMD3, CLPB, POU3F1, ZNF148, KRABD3, OGFOD1, HNRNPLL, PPFIBP2, SOCS5, PPP1R1A, MRPS24, TIMM9,
CHCHD3, PLA2G2E, LDLR, SCCPDH, SNX8, TSLIG3C, ABCF3, SLFN12L, VRK3, GRSF1, PSMD1, GPR137, LST1, NEK11, MINDY4, NDUFA11, NF2, CALML4, PIK3C3, PADI4, PBRM1, AKR1B1, EMC3, ZNF354B, ARHGAP17,
CSF1R, APLP2, ZNF155, ARL6IP4, USP12, VIPAS39, IGF2BP2, PHRF1, RBM45, ERN1, MALSU1, WARS1, IL17F, AKR1A1, PPIA, TBX2, CAPZA1, RIGI, KCNJ11, RPS19, ARHGAP1, NHEJ1, PIP5K1A, ATCAY, RPS24,
TMEM41A, FRMD4A, DHRS12, NDST1, HEATR5B, B4GALT4, GRN, COX8A, SUMF1, TIRAP, SDHAF3, CRAMP1, UFC1, LRCH3, MGAT3, HMCN2, CFAP210, NIPSNAP3A, TSPYL4, LIX1L, IRF9, TATDN1, FBXO11, KCNQ1, DGKA,
PHACTR4, RELL1, RAD54B, NEIL3, KDELR1, PGBD3, GATB, EPC2, DCAF13, CCDC91, PAK1, MIF, MRTO4, ITGA2B, ZNF618, MELTF, HSD17B10, CXorf38, MCM2, HLF, FBXL5, NOCT, PCNX1, CLCNKA, KRT36,
DPH6, SEC16A, MAN2B2, ZFYVE1, LSM1, ZNF674, PPIL1, TRMT44, GABPA, CRTC1, ACOX3, TRIM58, ITPRID2, CRYZ, PDLIM1, PSME3, DNAJC3, TLL2, NUP107, TPP2, KAT6A, LCN2, CEMP1, IDO2, XPOT,
YKT6, SPDEF, RAB5A, GARNL3, MAP3K6, SLC5A5, GOSR2, TMEM72, STXBP4, TMC7, BET1L, SLC22A2, GLIS2, FGF22, GNB1L, FUBP1, TMPRSS9, AHSP, NCOR1, KCTD19, ATF6, NCOA2, AKR1D1, GEMIN4, ADNP2,
DNAJA2, CDC25B, DMXL1, RAB32, HDHD5, MATCAP1, LGALS8, FAM199X, C1GALT1, ME3, HSD17B7, ARPC2, SLC38A8, LRBA, USP36, YTHDF3, DZANK1, HAGHL, REPIN1, PEX7, CCDC69, YJU2, CSPP1, SORL1, GALNT7,
ANKS1A, ADGRF2P, USP9X, TRAIP, TMEM250, KLRC4, IL1RAPL1, SMIM24, ARL8B, SSTR5, SP8, THAP2, SIL1, OPRM1, FMO2, EPB41L3, ZNF212, ZNF19, ZFP62, ZNF776, POLDIP2, PPP2R2B, ZNF564, SLC35E1, ELF2,
AMDHD2, DUS3L, DNM1, UBAC1, TMPO, TAF11, GPANK1, PKNOX2, IL27, CETN2, NPIPB2, NPL, COMMD5, ELP4, CD55, FGFR2, POPDC2, IGSF9B, ITFG2, POU4F2, RPUSD2, STRN, HSP90AB1, CPM, ZNF628,
CNOT4, RNF212B, AASDH, NPTX1, IBTK, DRG2, KRT19, NDOR1, LLPH, CLDN4, ARID4A, ZDHHC12, MRPS17, ANKRD45, EMC8, INTS1, ZNF490, PCGF3, ACVR2B, OSBPL7, NUDT2, RPL22, CPT1C, TMEM245, MRPL27,
NT5C2, ANLN, RPA1, CHCHD7, MAP7D1, TCHH, SH2D6, ZNF30, SH2B2, PLK5, DBP, SGPL1, DDHD1, ODR4, HSPBP1, PPP1R2, SLC9A5, PRR5, UQCC1, NUCLEOLIN, NDUFS1, ZNF182, COMTD1, H2BC12, NPY1R,
GOLM2, SDC1, KIF5C, SEPTIN1, CEP112, MMP24OS, GPR176, SEMA4G, PLA2G15, GYPB, MBTPS1, PLGRKT, C9orf152, IL23A, NDUFB10, LAMP1, PARD6B, HYOU1, RER1, PISD, U2SURP, GPX4, GTPBP8, RALGAPA1, CC2D1A,
PLPP1, MOB4, ZNF296, SOCS2, SNCB, SCLT1, FXR2, ZCRB1, LRP5L, OGDH, ACBD3, RPS15, ENOX2, SGSM2, CALM1, ZNF677, TMC4, ST6GALNAC6, NEMP2, STRBP, MRPL4, CNOT1, CRELD1, DCLRE1C, MAPK8IP2,
BDNF, HPS1, RTEL1, BRD8, CEP15, GPR6, MIS18BP1, CRIPAK, LPAR6, SEC23B, SNX25, EIF2D, ZNF680, KANTR, MPZL1, DELE1, RPL26, ARHGAP18, HOXA9, CSNK1G2, ETV1, TESK1, KCNA7, SLC35B1, AGK,
GFPT1, NFE2L2, KCNK2, THUMPD2, LRRC69, LRRC24, HEMK2, STAM, CEBPG, GYG1, ERICH3, PPA1, H1-0, FAM222A, CHD9, MTRR, ADAD2, B3GNT4, UBE2V1, FOXJ2, CHRNA9, ELL, ABHD18, MAEA, CHCHD2,
ANKRD24, PCNP, ZNF559, FGFR4, KRTAP9-6, MIX23, CRYBA4, MKRN1, CLDN6, RBAK-RBAKDN, NECTIN1, AP3S2, CAMLG, SFSWAP, SLC43A3, TBC1D24, DNAJC25-GNG10, NR2F2, SPPL3, GPC6, AP2B1, FHIP1B, IMPA2, USP17L18, IGF1R,
ELK1, MAP7, NME3, KCTD12, LPCAT3, RPF2, MAP1A, CGN, TRPM6, IP6K1, CTCFL, MCM3AP, BRPF1, NDUFS7, HELB, HK1, MYBL1, KRT8, NELFA, CSNK2B, NOXO1, RPS6KA1, RFK, SRP68, PTTG1IP,
TRNT1, MICU2, SHE, KLHL10, HEATR6, COA1, TULP4, APBB3, HDAC1, RPS27AP5, NVL, SLC7A6OS, CXCL13, CDK19, ATP5ME, AKT3, COX15, DNAAF11, UBXN10, ZNF449, THRB, COL9A3, RGS10, DDX42, KCTD18,
GOLGB1, TRIM47, BCAT2, SLC7A6, REXO1, RRP1B, MZT1, FAM228B, ZNHIT1, SLC35F3, DYRK3, TRPC1, ECD, CYB5D2, ATL2, RRM2B, SYSRN, DEDD, TBC1D23, PPARGC1B, SUCLA2, PLA2G4C, MRPS2, RHCG, MRPL34,
GABBR2, CEP63, SAMD4B, ZNF286A, PCDHB9, TRIP4, CCNI, RPS20, POTEH, GPRIN1, PRR3, TAGLN, LTK, LMTK3, RNF220, BRCA1, CTDSP1, WDR81, TSPAN13, RNF13, CWC25, NFIB, ANKMY1, TESMIN, WDR20,
ESYT1, FKBP1A, PTPN21, ZNF75A, CKAP5, HEATR1, MINDY3, SELENBP1, GTF3C3, RBAK, XRCC6, VIRMA, DGKZ, HSP90B1, NELL2, KCNA6, GNS, WDR5, CERCAM, AGGF1, NDUFA1, CRADD, MIOX, TYW2, HSPA1L,
GRM2, KIF11, FDPS, BTN2A1, MAST1, TMT1B, ZNF610, STEEP1, MAP3K5, PALS2, CDK2, TMEM40, ASIC4, TAPT1, RPL10L, TTC12, AMPD2, MAK, SAMD15, VCPIP1, ATG2B, CHD6, SMAD5, ADCK1, MYADM,
CTNNBIP1, KIAA1328, PFKM, SGSM1, HSDL2, ERBB3, WDR7, GOLT1A, DDX41, ABCG1, PTP4A3, RBM12, C1orf105, MED25, STRN4, NSD1, ZNF205, ZNF208, FLVCR2, CCDC112, ITPR1, ZFAND6, TMEM141, LYPLA1, AVPR2,
ARHGEF11, SSU72, SMAD6, EXOC3L1, AQP6, KMT2E, ZNF416, CRYBG1, PNPLA2, RPL15, MAN2A2, CCL24, POLR2D, NFYC, ZNF544, LMNTD1, ABCC2, MAN2A1, GHDC, EMC9, NRP1, RNF146, CDC73, SLC20A2, WWC3,
RBM14, DLG1, FAM217B, HUS1, CYP2S1, KANSL1L, RALGPS2, RPL31, KRT15, CRYBG2, MAD2L2, PPP4R3B, RAC2, ZNF239, RNF157, FLOT2, ZFP28, NEK9, ZYX, GRAMD1A, FN3K, CRB2, HOXD8, SIVA1, ASPNAT,
LIPK, PRKACA, CGRRF1, PI4KA, DMAP1, PFN4, CTSA, CACNG6, DPP9, SCAMP2, NAMPT, SESN1, MILR1, C17orf113, KIFC2, TPX2, CYP4X1, PRR23B, SLIT3, MGAT4C, CLUH, MANBAL, CRB1, MAP3K20, SF3A2,
CDKN2AIP, IQGAP3, PIK3AP1, PRODH2, MPC1, ZMYND12, MIB2, DPCD, IMPDH1, GFY, ZSCAN18, NOL10, CAPRIN1, CRACDL, DLG2, TOMM22, TRAPPC14, FAM161B, KRTAP12-3, HSD17B11, ORC1, PEBP1, NTMT2, SDC2, COL27A1,
MRPL12, PHKG2, PAXX, HSPE1, ANKRD42, CFAP45, SLC25A24, CASP12, ZFP91, CENPM, SPAG5, MICAL2, RIPK2, NSMCE2, FAM162B, SLBP, NIPA2, ARID3A, LEFTY1, C1QL1, TAF5, PCDH9, TAP1, CDKN2A, PGAP2,
EBF1, CYP2E1, GCFC2, DET1, TMEM248, CLCNKB, TOR1B, TNPO1, BAG4, NUP37, TP73, PFKL, ADAMTS3, TNFRSF1A, PRR13, MPC1L, CCDC88C, KDM5A, ELF3, EDEM3, DYNLRB2, SLC6A15, TMEM181, NFU1, RGR,
LNPK, ZDHHC4, PPP1R26, TVP23B, CLK1, SLC29A3, DHX34, GPR161, UPF3B, STRAP, DPY19L2, AAMDC, FBXW4, BRME1, CHRM1, PACSIN3, MLXIPL, CIMIP5, CCDC146, ASB13, IER5, PIGG, HECTD2, TMEM167A, SH3RF3,
OCA2, ESF1, KCTD9, PLCXD1, MRPS30, ZNF740, BZW2, HS3ST3B1, LAYN, ARHGEF2, CTC1, NDUFS3, MED17, TDP1, HDGF, SPINT4, GTF3C5, AGBL4, PANK1, NAA30, UBR4, EFCAB11, ROPN1L, COA3, GMPR,
ARL2-SNX15, CBLL1, PWWP2A, ANKRD18A, CBFA2T3, SRC, FPR2, ACAD8, EIF2AK3, ACAA2, NANP, RAB15, SERINC1, CCND1, PLA2G4B, MRPS16, EIF3B, STPG1, PTPRN, FAM89B, CTHRC1, ACADM, SNCG, TRGV8, ZBTB41,
PCSK7, TRIM36, PIK3R4, TINF2, EFNA5, SCML2, MINDY1, ELANE, EMC7, YARS2, SLC30A10, TNFRSF11B, FAM174B, HOXC6, PDK1, SERPINI1, ZBTB43, AKNA, PALM3, NDUFV2, TOGARAM2, SIMC1, TPRKB, NFYA, KANK3,
MCM6, AURKAIP1, BIRC2, WHR1, TLCD4, ZCWPW2, ZNF782, PHIP, CAPN8, CHP1, SET, RCC2, CCT7, ESS2, GCLM, CPSF4, VPS13B, LSR, FMC1, ANXA7, TSC22D2, TXNDC9, PRPF4, RWDD3, RBSN,
ERVFRD-1, RPL32, C1orf52, LCP2, C10orf90, OR8D2, COL6A1, ERCC6L2, IRF2BP2, DGKH, ELMOD1, ERAL1, DDHD2, PLVAP, NMU, NUDT1, ZNF727, PASD1, COLGALT2, IARS1, ARSB, RPE, NOP10, CTBP2, BARD1,
PLPPR3, SDF4, ADAMTSL4, CDKL5, C1RL, SYT17, RBBP7, BAP18, TRPM3, TEX11, TBC1D20, PAPOLG, CDV3, PMPCB, MITF, ADAP1, GPC2, ADD3, ATP1A1, BTNL8, PRKAR1A, SPRED1, HLCS, EIF1AD, IFI27L2,
ABHD15, EXD3, ANKZF1, CENPP, VCL, RNF144A, PBX2, ICA1L, RIF1, QPCTL, UBE4B, NR0B2, RPS6KB1, TRMT13, SNX33, CTXN3, SOD2, SNF8, WIPI2, LHX5, MEPE, TUSC3, SLC75A1, TIGD3, ERCC3,
DLL1, CSTF2T, ATF7, ADPGK, ZNF598, ATP13A3, KLHL40, ZNF394, SYNE1, FASTKD4, PIAS4, HEYL, ZNF550, VGLL4, SNAPC3, DHX29, C9, CENPI, COXFA4L2, AGA, H2BC11, COPZ1, RBM12B, RCN2, TLR3,
MEIOC, MTFR1, ANO10, SLC1A3, MPP3, HYLS1, SLC7A5, RGS5, OGG1, IGLV1-47, IFT38, ELK4, PRICKLE4, MPIG6B, SPDYC, GPATCH11, MED31, FOXA3, S100A2, PIGBOS1, SRSF8, ZNF257, SFTA2, SH2D4B, FGF7,
USP38, HSD17B4, CIPC, PRR16, WDR35, GCDH, PFDN5, STAMBP, TMX4, SASH1, ELF4, SEMA6A, DDX18, MVB12B, NR1D2, PRMT9, ZNF488, FOS, TAFA4, MTHFSD, PPP4R2, TMPRSS11F, ZC3H3, SLC47A1, MZB1,
PRR14L, CA14, FAM114A2, PPP3CB, GPATCH8, ACVR1C, POLE4, PAN3, MAP1S, PPP1R13L, AGAP2, LEF1, IGKV2D-30, DUX4, PPP4R3A, ARID5B, LMBR1, WDR45B, TNFRSF18, NBAS, ECI2, RNF44, KLC2, ANKLE1, GYS1,
APBB2, DNAJB4, STEAP2, OR6C65, TMEM218, KIZ, SLC68A1, SIRT4, NPW, DIS3L, PLSCR4, COQ6, CRP, B4GALT3, CCDC90B, P4HA2, FSIP1, TMPRSS4, ID1, BLM, RFFL, RPUSD1, NAXD, CACNA1S, RDH13,
H4C1, DDAH2, ARL1, TM9SF1, ANKRD40CL, EFCAB8, SNRK, EPM2AIP1, CA8, NEK2, SYCP2L, EOGT, CD200R1, HNRNPR, VDAC2, TNFRSF21, ITLN1, SLC12A5, C11orf52, GPR17, MARCHF10, RPS6KC1, SH2D3A, CAPZA2, GLIPR1L1,
PPIL6, SPICE1, FARS2, RAB1A, TRA2B, PGM2, EIF4G1, GPR180, HAUS1, RAB42, FMR1NB, LAMA2, RNF114, NOD1, RBM28, SPOP, ATP7B, PLA2G12A, PNRC1, NDUFA7, S100A11, GABRE, PCDHGA3, HSD3B7, LDLRAD3,
MAGED1, MYOM1, CPSF3, SLC22A4, AP1G1, FIP1L1, PCSK1, RAB26, ASB5, DENR, KDM7A, DLX1, CEP57L1, SREK1, GUK1, CBX4, SAP130, OXSR1, LIN28A, MGAT5B, TSPOAP1, ZNF300, EEF1AKMT3, PPP6R2, ARHGAP45,
FXR1, PIPOX, ALKBH6, AKR1C2, SPRR2D, ATXN1L, ZNF440, TCEA1, SDSL, CCDC194, FBXW2, DRC3, MSH5, SPRYD3, EEF1AKMT4-ECE2, GALNT12, ALDH3A2, MFAP3L, FAM227B, SATB1, FAM89A, ARID1A, M6PR, NUSAP1, NR4A2,
OBI1, HOMER1, PRCD, TSN, COPS5, KHK, C17orf58, ZNF431, FBLN5, STARD7, PKIB, USP17L24, TBX10, EEF1AKMT4, EIF3F, TRMT112, ADAM9, COL6A3, CRYBB1, CA1, CORO1A, RAVER1, SPIRE2, PFN3, CDKN1A,
GNAI3, PRDX1, AMACR, POLR3G, RRH, SHF, PCYT2, BRMS1, GORASP1, DOK2, COPS3, SLC17A4, FAU, ZNF589, LRCH1, ZNF585A, MFGE8, METTL14, C8G, RECQL5, ZNF226, TSEN34, VPS13C, PHLDB2, PCYT1A,
DISP1, CAPSL, KREMEN2, GAB4, FUBP3, FIMP1, ZBBX, RPS29, RCC1L, RPS13, LSM4, CERK, LMO7DN, EIF2B1, KCTD6, PMM2, DTNB, CDC20B, SLC16A9, DHRS9, PLCD3, TTF1, ZNHIT6, TRMU, FBXW8,
YTHDC1, C11orf68, ZFR, ZNF511-PRAP1, MSMB, LRAT, CCDC13, ZNF177, SH3GL3, EIF6, CMTM3, GALNTL5, H2BC26, AGPAT1, RPL39, EPOP, CPLANE2, SYTL2, TAL1, DEPDC1B, KASH5, HASPIN, CLTCL1, PPIL4, TBCC,
NAPEPLD, XRRA1, ZNF527, PBXIP1, SMG9, IL1RAPL2, PTMS, UBQLN4, SLC66A1LP, THAP11, CGGBP1, IL18BP, VAC14, TUBA1C, DEPTOR, XKRX, FAM174C, DDX43, ZNF600, C12orf76, EIF1, CHST15, PPME1, ADAMTS14, SUPT20H,
DNTTIP1, ETV3, SLC7A9, GLRA3, GCKR, YIF1B, ZNF470, SLC48A1, THRSP, MDH2, SPATA1, MINDY2, NEDD4L, PSMA5, HSD17B6, RERE, ZNF350, GRB10, NCBP2AS2, ATOSB, DDX53, RNF4, TMED3, PACSIN2, MAP4K1,
H1-3, ZNF69, RPF1, AQP9, EPHA3, ERAP1, METTL25B, STPG2, PCBP2, ITPKB, TXNL1, MCRIP2, TSPYL1, PAFAH2, C17orf75, MYO15B, NCKAP5, CALU, GIPR, SATB2, RHBDD1, PUM1, CBLN1, CCDC6, ADAMTS4,
CADM2, ZWINT, C8orf82, EMC6, SIAH2, SRFBP1, MRM3, PPM1G, MRPL24, TENM4, DENND4B, EEFSEC, PEX12, GGT7, ADCY7, DOK1, WDR72, CXCL12, CADM4, ATP5F1D, PIP4P1, FUCA1, GNA14, ZNF32, TAGLN2,
NCOA3, TMEM106C, NQO1, EMP2, DDX21, FOSL1, MAPK8IP1, OR1K1, ZMYM6, RIPOR3, STMN3, CSNK1E, LGR4, ACOX2, ZFX, RCN1, PSME4, AURKC, ZNF562, RASSF6, SELENOI, CYP4V2, HNMT, PDXP, MIF4GD,
ENDOV, PRPF31, ESRRG, OR10G8, PPP2R3C, IRF7, AP5Z1, DNAH11, ORAI3, UNC5B, H2AC20, CHMP1A, RPN2, CHRD, RDH11, ZBTB33, DIRAS3, FHIP2A, RASIP1, GLT8D1, SMIM20, S100A6, SF3A1, BCDIN3D, VPS29,
ETV2, MOB1B, NPEPL1, METTL13, ERICH6, PSMD13, ZNF425, CDK1, NR2C2AP, IGLJ7, YIPF7, SNRNP48, KLHL20, PRSS45P, PIGR, UTP6, MDM2, FADS2, ANKRD46, GUSB, DLAT, GPC1, SCARB2, DNAH7, PKN2,
MIS12, FERMT3, RABGGTA, PABPC1L, YEATS4, CCL7, MXRA7, C3orf85, ADGRL1, BCS1L, CA11, AK4, CCS, KPNA1, TUT4, MCRIP1, NDRG1, CASKIN2, KCNK1, TMED8, MUS81, ZNHIT3, YIPF2, TRIM39, PTPA,
ETV4, CUL9, BCAS2, PRMT6, AQP8, TOMM7, PPP1CA, ICAM1, HAGH, ZNF329, LGI2, ZNF560, PTPRC, ALG13, AAGAB, PDGFD, CCR3, KCNMB2, ITGB3, SAR1B, ESPL1, AGAP1, DEPDC5, HINT1, RGMB,
FOXO4, COPS2, OR2B6, MZT2B, PTDSS2, GRM1, RP2, FMR1, MRPL54, MYLIP, TMEM179B, PPP2R5D, FAAH2, WDR45, EFL1, EXOSC9, STK17A, SYCE2, NECAB3, CTDSPL2, CCNYL1, FOXD3, PLAAT4, LRRC41, MYB,
PPM1A, SPEF1, TMUB2, NKTR, CABLES2, ARPP19, TFPT, TSR1, PAX6, BMPR1A, RAB9A, CDC50A, TMEM115, GTF2F2, UBE2G1, WDR64, PRKCSH, DYNC2I2, TRAK2, TRIB3, RWDD1, ZC3H11D, ZBTB25, GPSM3, UBAP1,
NAA16, ACSL4, NCCRP1, PARD6A, C1orf50, STUB1, NEDD8, HJV, GSDME, NPR3, ARHGAP12, NEMP1, FZD6, ZC3H12C, SCN5A, VEZF1, DCXR, COL19A1, CCN1, TRIM33, OMG, PSMA7, IL18RAP, SLC3A2, ACP1,
TSR3, CLTC, VENTX, CTSF, EEPD1, TMC5, DYNC2H1, IFNGR1, SCUBE2, DHX35, TMEM242, RARA, ACOX1, ENTPD1, HDAC11, TMEM214, RANBP10, VPS16, VPS39, PEAK1, HERPUD2, QKI, RNF138, GAB3, CCDC61,
PABPC4, PRELID2, CMPK2, DGUOK, DCAF6, CCDC196, ADSS1, CPLX2, GALNT4, CAPNS1, ZNF599, KIF4A, OXLD1, BRCC3, POP7, PRRC1, AKR1C3, TOMM70, PRP4K, CRLF3, SRXN1, DNAJC10, SUMO2, NME9, TRAPPC3,
CLCN1, PSPC1, CFD, GDF2, FOXL1, COX6A1, AASS, ATG4C, FBN1, CCDC25, PDIK1L, MRPS22, THRAP3, BUD13, UFSP1, COMT, ELP1, CYTH3, TTC33, XCR1, TES, OOSP4A, CD276, ADH5, PLEKHA8,
MSS51, TRIM55, PUS1, RPS15A, CHAC2, TM4SF18, METTL26, SLC29A1, TRMO, ZNF778, ATAD1, RBM23, MICU1, NCAPH2, AIG1, UBP1, AP2M1, WDR70, THAP1, ZNF696, RPL22L1, POLI, C5orf15, PPRC1, ZNF12,
SMR3B, GLI4, ZNF81, RBM33, ZBTB18, BATF2, MED30, UBE2T, CLIP1, ACIN1, HSD11B1L, KRT3, TRNP1, RAI14, TOM1L1, PTP4A2, GORAB, RBM3, MUL1, MBNL2, MSL2, THAP5, TMPRSS6, SLC27A2, RCOR2,
ASB6, LAMP3, RRS1, CBR1, THYN1, MED6, WDR31, SPMIP11, C8orf34, RPS27L, ACOT12, DSCC1, GEMIN8, SMG1, GOLGA8B, PAQR3, CHST7, MCPH1, USP40, UBA6, PRKDC, TSR2, KRT79, CYP17A1, TMEM204,
CSMD1, GTPBP4, IQANK1, ATPAF2, HECTD4, ARPC3, ABR, CKAP2L, ATG9A, SLC24A1, SEC22A, SCNM1, HDAC6, NAF1, MORF4L1, ESYT3, TMEM184A, TFR2, PCDHB11, RGSL1, MTERF1, ZSWIM8, NRTN, CCDC34, TCTN3,
EHMT2, ACE, EPS15, DSE, LIMA1, BFAR, UACA, FCAMR, SCN1A, HTR7, GNPNAT1, PRXL2B, CLINT1, DUSP22, SLC14A1, PCDHB6, TKTL1, CFAP68, CWC27, ZNF367, CREBRF, VEZT, AKAP8L, DPH5, CELA2B,
DHRS11, LIMS1, MAP2K1, IDH2, EZH1, ARHGEF1, MRPL55, CCDC18, R3HDM2, NAA25, DAP, CASC3, SEC62, RAB3GAP2, TARS1, TBC1D10A, PPP1R15A, RMDN3, BSG, CDAN1, KNTC1, MFAP1, H2AC14, ARAF, CADPS,
TSKU, FASTKD1, DDX10, VPS36, CLTA, SIRAL2, ZCCHC9, KIFC1, FBXO38, ZKSCAN8, TNFRSF10A, CRYGN, LPCAT4, COA4, SNX29, SLC2A8, CSTF3, CYRIB, CPNE4, AFTPH, RBM19, CTXN1, EDC4, BRICD5, P4HA3,
ZNF101, HRC, TNFRSF8, SCAF1, GYS2, MAPT, FSIP2, FBXO27, AZU1, MAN1C1, PWP1, PRRT3, RBM47, TRHDE, IL38, OGA, POLR3D, SCMH1, USP30, CCNO, CARD6, ZNF213, FGFBP3, NCBP2, ZNF169,
NEK1, SHD, NCOA4, GDPD5, ITGB1BP1, DYNC2I1, EEF2K, TFB1M, WDR37, EHF, PDCD7, FAM151B, CASD1, PIM3, RND2, POLB, NCAPG2, SNAP47, HOMEZ, VANGL2, POLR2F, FABP2, BLOC1S6, H1-5, TMEM87A,
SLC37A1, ISG20L2, DOC2A, NUAK2, DDX23, RPP30, RPL26L1, SNPH, OLFML1, STAT5A, TEPSIN, DUS1L, UBAC2, FMNL1, POLR2C, KMT5B, TANGO6, PDIA4, BICRAL, DPY19L4, H1-4, SLC4A1AP, MESD, ZFP90, HDAC4,
RNF8, MRPL53, DNAJC24, HHLA2, UROD, GSK3B, H2BC17, NDUFA3, EIF3J, LPAR2, MPZL2, ANTXRL, RBM10, CBX8, LCMT1, ANK2, ZMYM5, SLK, C5orf47, CNOT8, TTC22, SMIM15, PARP6, RBM8A, ANKRD55,
ZNF84, ITSN2, HGSNAT, UBL4A, NIPBL, SPRED2, CAMKMT, CLMP, SLC25A26, TREX1, SIGMAR1, HHIPL1, NT5C, SPSB2, MED13, SOX18, HNRNPA2B1, MEAK7, PTK7, FOSB, KIFAP3, MTUS1, ATXN10, IRAG1, PTPRJ,
SNX10, SNAP25, RAD23A, EEF1E1, ZNF436, ARG2, MKLN1, HSPA13, NFKBIA, EARS2, SNX1, HDGFL3, FBXO2, LILRB4, KRTAP9-2, ZDHHC13, MXI1, TENT5A, ZNF48, SRI, IMPA1, ABHD8, TBCD, CRX, DPM1,
SNX24, LGI1, KLK12, TMEM64, STX2, CHTOP, AP1AR, PTPRA, ARMC2, FBXW7, PARP4, MEIOSIN, PDZD2, CFAP69, STOML2, ZC3H12D, GATC, UCP3, BTN3A1, THAP8, FEM1B, ERMN, OS9, PPP1R14A, NTRK1,
PSMC2, OPCML, TBX21, CDK5R1, AP1S1, DIS3, REXO5, LFNG, MIMS1, LGALS1, TRGV9, BUB1, MRPS12, TMEM143, NME6, CFH, GALM, ATRAID, RSBN1L, MAD2L1, WASHC3, TFCP2, KRTAP12-4, SPECC1L, CYBA,
PCBP4, SMARCA4, H2BC4, ERCC4, SS18L2, PITX3, TSLIG1, KLRK1, SGSH, CMAS, CADM1, MLX, HOXC9, PEX1, ENOSF1, BTG3, CLDND1, EIF2B2, MBOAT1, FBXL14, CATIP, EHD1, TRABD, TM6SF1, MARS2,
PRSS12, AKAP4, CD164, MCF2L2, POLA2, POLR2M, PDS5A, PTPN12, TMEM26, TIAL1, MARCHF6, GTF2H3, ZNF606, LDLRAP1, CLK2, FAM110A, SASS6, ASCC3, PFKFB3, FECH, C12orf60, JAG1, OAT, ERCC6L, IGLV2-33,
SLC9A2, ZMAT4, PANX1, ZNF629, UTP14A, GOLPH3L, MAPK11, LAS1L, ACAP2, GLRX3, HLTF, SIK2, GDPGP1, PPP1R16A, ARHGEF16, BCL7B, WFDC2, NUDCD1, TTLL5, CLN5, ATRX, MRPL44, DSTYK, CPNE7, HTR6,
IL2, SURF6, PLEKHG6, PDF, MYOZ3, SVOPL, SIRT6, WDR76, FAM221A, SPRYD4, OXSM, SSRP1, TNRC6A, MGST1, CHPF, MAGEH1, NHSL2, DOCK7, ZNF438, ELP6, GZF1, SLC35G1, ENSA, PPP1R3D, CD47,
LHFPL5, ASF1A, TRIM26, OR6C1, NUCB1, POU1F1, KSR1, FLOT1, GFOD1, TOR3A, DNAAF5, DNAJB6, IRF2BP1, ZHX1, EIF5B, NR1H2, CBX3, MTRF1, INTS2, TOP1MT, ZNRF2, ZMIZ2, EIF3E, REM1, NCOA5,
MCM10, MBNL3, DSCR8, UGCG, CCT3, NR4A1, ATP2C2, NEURL1, MBD6, ZFYVE28, ARF6, DHX40, DUSP12, ATG10, ABCB8, RAP1GDS1, GNAI2, GIP, UQCC3, LOX, PSORS1C1, SLC35F2, HOXB6, DRC4, TRAJ7,
ATXN2, RSRP1, CYP3A5, LRRCC1, RLF, TENT5D, MCHR1, SAYSD1, ABHD14B, HPS6, SLC8A1, COQ2, NBR1, ERBB2, NDUFAF3, GUCD1, MYO1F, P2RX6, RNF112, TTC23, SLC44A1, SLC43A1, TEN1, TAGAP, GPR148,
PCDHA6, ZNF691, PRKRIP1, ISCU, CRY1, PRKCG, SPATA4, RAD23B, BLOC1S5, LIMK1, PRKAB1, KCNK5, TRPM7, TGS1, CCDC102B, PTPN14, UPB1, GDF9, EMC4, WHRN, ZMYM4, ABHD17A, INVS, LIG4, PALM2AKAP2,
B4GALNT3, PACSIN1, NANOG, EXOSC5, SOCS3, ZNF304, PRRT1, ALG9, RD3L, TTYH2, HADHA, PHLPP2, DCAKD, CYP51A1, HPF1, NECAP2, CSTF2, RIPK1, CFAP157, CHRM3, DUSP23, CD163L1, KBTBD6, TUBG1, ABCD4,
OTUB1, NUP98, GIN1, WDR6, PDHA1, EID2, ART1, ACTR3B, BCAS1, SHROOM3, TARS2, PRF1, APEH, DMPK, MAPK15, RPTN, KRTAP1-1, TBC1D28, AGPS, KCNB1, ZNF714, PRKD2, MTCL2, MTURN, CARD9,
SPIRE1, TMEM232, PPM1J, CD68, N4BP3, CDT1, IGF2R, SMU1, ESR1, CCNL1, CWC22, CTU1, DBF4B, ATP5MC2, ARHGEF33, GEMIN5, CIC, AQP4, TRIP11, WARS2, GJC3, GATA4, MT-ND4L, DCPS, CYP46A1,
SEC24A, MCTP2, LATS2, SP100, TYMS, C5AR1, ING4, KCNQ3, HEXA, RPLP2, ZNF417, ZNF322, SMAP2, CDNF, MOSPD3, LRRC59, COL4A5, PLEKHN1, PI4KB, YTHDF1, TSPAN14, BORCS5, TNFAIP2, KEAP1, PMVK,
CFAP221, TMEM219, ORMDL3, OLFM1, MAP2K4, BMS1, TUBAL3, LRRC56, ZNF530, CHDH, PPM1N, SRP72, MT-ND6, TMEM128, OXA1L, ZNF25, SLC25A4, FBXO4, LSM10, MAPK8IP3, ERLEC1, CCND3, SLC22A8, UBE2O, C1QL4,
KCTD4, TIMD4, SLC4A5, TEF, MMACHC, PHF14, ING3, SYNJ2, SSR3, RPL7A, CNTN1, MATCAP2, PDE3B, ZBTB20, GPR158, ERI2, C8orf58, PPP1R16B, KIF9, S100A14, DNAJC1, PNPLA6, FOXRED1, GNB1, ZNF268,
RNF26, TNIP2, NUDCD3, AOPEP, ZNF548, CGB7, PPP3CA, CABIN1, AGO1, FBXO10, DEK, ZNF57, PSMD2, RPL36A-HNRNPH2, DNAJB12, CDK12, IRF6, MAPK1, LMTK2, ENTPD2, UCHL3, VPS33B, ANO7, UPRT, ATF7-NPFF,
KIF1C, LARS2, RBM38, LRRK1, TEX261, ZNF736, ZNF217, NEFM, GALE, GAS2L3, ILRUN, ARL14EP, FUS, PAIP2, ARHGAP22, ZNF772, B4GALT1, KLHDC2, FAM193A, RARS1, GPHN, RBMS1, CCNC, LPGAT1, PCDH17,
ZNF284, LRRC46, TIPE3, MIDN, SLC22A23, POLR1E, ANG, SAC3D1, MGRN1, ACSM1, MTDH, GALNS, DIP2A, SPRY4, PRPSAP1, CAPN1, RMI1, UBXN4, SAXO6, HEXIM2, ITPR2, SPIN4, SRRM5, MORC1, AKAP10,
RSPH14, BTAF1, DNM1L, NUF2, SMPD1, PPFIA3, PRKD3, SENP1, ZNF454, UGGT2, CPNE3, MRPL49, USF2, RAB28, ZNF875, AAMP, MIA2, AGFG1, MAFA, VPS41, LUZP2, BTBD1, DENND6A, SLC7A11, TM4SF19,
ZNF687, C17orf100, NOA1, ADORA3, NAA50, CD300LB, NSRP1, PAGE5, ANO5, SFI1, ZNF175, TBC1D10B, CDK13, CDH13, CCNG2, TRIP10, SIPA1, UBR3, ADAM10, LEP, DPAGT1, BANK1, MTHFD1, HDAC9, BSDC1,
SLC6A6, H2BC21, COL23A1, VCP, DPYD, KRT86, ZBTB37, COLGALT1, SOHLH2, SFXN2, DPP3, RGL1, DRG1, ZCCHC4, STX7, IMPACT, FARP1, MED9, VMP1, CLCN5, NDUFS5, HMGN2, FANCB, GSTM3, CDCA4,
CNTN4, SECISBP2, NSUN3, POU6F1, NRBP2, EXD2, ZNF669, SULT1A2, IL5RA, ZNF485, NECTIN4, ADAR, ZNF33A, ATRNL1, SNRPB, RFC1, C8orf74, TMEM38B, ARHGAP40, ISYNA1, MICU3, HRCT1, NOXRED1, ZC3HAV1L, SP2,
IER3, MOCOS, ZNF837, EXOSC4, SLC19A2, USP22, PCCB, MRPS34, CRLS1, GXYLT1, RIBC1, CECR2, PACRG, CCDC134, ZFYVE27, CSAG1, IPPK, SLC51A, PRMT7, MEGF8, CREM, NAALADL2, STXBP5, EFHD2, FBF1,
LCA5, FCER1A, FDXACB1, TCF12, MYC, TMEM263, CCNDBP1, MEF2C, MT-ND2, PBDC1, ZNF493, DNAJC4, USO1, GPRASP3, ACMSD, ZNF593, ZNF37A, UNC45A, CISD1, EEF1B2, FBXO8, ATP7A, MYNN, UCHL5, POLRMT,
RNGTT, ABCC12, DSCAM, ARIH2, CFAP74, MORN2, ANKRD13C, ARL6IP6, LCMT2, SLC25A39, MYL6, TSSC4, TMEM230, TAF12, GPT2, SPA17, SLC25A30, MAGEB2, PRADC1, WRNIP1, S100Z, KCTD14, S100A13, POLM, C19orf12,
C20orf96, FXYD5, TMEM131, CRYZL1, RAB2A, CDH18, SSB, RPL8, ACVR2A, IQSEC1, NBDY, MYRIP, SLC26A2, ACTB, LY6K, PTHLH, NT5DC3, F2RL3, MAP3K3, AIMP2, ADSL, MAP1LC3B2, HSPBAP1, RPAP1, ANAPC11
